Relations of Homo sapiens PSMG4 in curated interaction databases, through Pathway Commons

PSMG4 interacts with AMACR (IntAct/BioGRID) [PMID 28514442, 33961781]; AVPI1 (BioGRID) [PMID 33961781]; BCL2L12 (BioGRID) [PMID 33961781]; C6orf15 (BioGRID) [PMID 33961781]; C9orf163 (BioGRID) [PMID 33961781]; CA10 (IntAct/BioGRID) [PMID 26186194, 28514442, 33961781]; CCDC69 (BioGRID) [PMID 28514442, 33961781]; CFAP107 (BioGRID) [PMID 33961781]; CIMAP1A (BioGRID) [PMID 33961781]; DCDC2B (IntAct/BioGRID) [PMID 28514442, 33961781]; DQX1 (IntAct/BioGRID) [PMID 28514442, 33961781]; DUX3 (BioGRID) [PMID 33961781]; FAM120AOS (BioGRID) [PMID 33961781]; FAM218A (BioGRID) [PMID 33961781]; FOXD4 (IntAct/BioGRID) [PMID 28514442, 33961781]; GLO1 (BioGRID) [PMID 26344197]; GMDS (BioGRID) [PMID 26344197]; GSX1 (BioGRID) [PMID 33961781]; IGFBP6 (BioGRID) [PMID 33961781]; IL17RE (IntAct/BioGRID) [PMID 28514442]; IMP3 (BioGRID) [PMID 33961781]; ITPA (BioGRID) [PMID 26344197]; MELK (BioGRID) [PMID 35271311]; MRPS34 (IntAct/BioGRID) [PMID 28514442, 33961781]; NIT1 (BioGRID) [PMID 26344197].
PSMG4 interacts with NIT2 (BioGRID) [PMID 26344197]; PEPD (BioGRID) [PMID 26344197]; POMP (BioGRID) [PMID 35271311]; PPM1E (IntAct/BioGRID) [PMID 28514442, 33961781]; PRR27 (BioGRID) [PMID 33961781]; PSMA1 (IntAct/BioGRID) [PMID 26186194, 28514442, 29568061, 33961781]; PSMA2 (BioGRID) [PMID 33961781, 35271311]; PSMA4 (BioGRID) [PMID 35271311]; PSMA5 (BioGRID) [PMID 33961781, 35271311]; PSMA7 (BioGRID) [PMID 33961781]; PSMB3 (IntAct/BioGRID) [PMID 28514442, 33961781]; PSMB7 (BioGRID) [PMID 33961781]; PSMB9 (IntAct/BioGRID) [PMID 26186194, 28514442, 33961781]; PSMG1 (BioGRID) [PMID 35271311]; PSMG2 (IntAct/BioGRID) [PMID 26186194, 28514442, 33961781, 35271311]; PSMG3 (BioGRID) [PMID 28263418, 35271311]; RASL10B (BioGRID) [PMID 33961781]; RNF123 (BioGRID) [PMID 29676528]; RPP21 (BioGRID) [PMID 33961781]; RPS2P32 (BioGRID) [PMID 33961781]; SIRT6 (IntAct/BioGRID) [PMID 28514442]; TALDO1 (BioGRID) [PMID 26344197]; TNIP2 (BioGRID) [PMID 27609421]; TRIM41 (IntAct/BioGRID) [PMID 28514442]; TRMU (BioGRID) [PMID 33961781].
PSMG4 interacts with WDR1 (BioGRID) [PMID 26344197]; ZMAT5 (IntAct/BioGRID) [PMID 28514442, 33961781]; ZNF444 (BioGRID) [PMID 33961781]; ZNF747 (BioGRID) [PMID 33961781].
PSMG4 is in a complex with PSMG3 (IntAct/CORUM) [PMID 14681455, 17707236, 30133132, 35451017].